# periventricular stratum of PalSe

Organism: Mus musculus (genes given as human orthologs)
Source: Harmonizome dataset Allen Brain Atlas Adult Mouse Brain Tissue Gene Expression Profiles
Set type: tissue
Association: gene-tissue associations by differential expression of gene across tissues
Measurement: gene expression by in situ hybridization

High expression (1000):
ACP7, ABCA9, CCNA2, STPG4, RRM2, CLEC5A, GPHN, VPS51, TK1, COL6A6, ARHGAP10, CATSPERG, THBS4, ACTRT3, SNTG1, PALMD, MATN2, CATSPERD, EPHX2, GZMA, SAXO4, HSF5, IZUMO1, RGS20, ADGRB3,
CDKL3, IL40, CCDC157, GULP1, RHPN1, PGF, POR, KIAA0753, MYO10, CRHR2, EVC2, GPX8, CLEC4D, GPRASP3, KICS2, DIAPH1, RBM28, RSPO1, BCAP29, H2AC4, DCHS1, EZR, CFAP126, C2orf69, WFDC9,
LMNB1, MFRP, RNPEP, RARRES2, HPGD, MAN1A1, AK7, SLC22A2, PRLR, COX18, EDN1, DSCC1, DNALI1, FLNA, SLC25A17, SPOCK3, PIM3, GRK5, PCMTD2, DXO, CCND2, GLP1R, TRPC4, NHS, CXCR4,
KL, IMP4, CSN2, CNTLN, PTPN11, PNRC2, DUOX1, CSNK1G1, LRP2, DRC9, CD68, MKI67, WHRN, CDH26, MIEF2, UBE2Z, BAK1, SMURF2, CCDC169-SOHLH2, CLIC4, TMEM106A, SSH1, SYT6, ZMYM2, PLTP,
FER, COL6A1, CD300E, CTC1, TSKU, AGO3, KLHL38, TRHDE, FHAD1, NXN, UBXN10, SH2B2, HNRNPH3, VLDLR, MORN2, RERG, DUSP13B, MOV10L1, BRME1, NANOS3, COTL1, TMEM131L, MUSK, TWF1, ADH1C,
GPR146, OR4N5, LCA5, CEMIP2, TMED7, ZFP36L2, CDH8, ADAM12, RGS2, PCNA, GM2A, FAM3B, SMPDL3A, RAD18, B2M, ABCC4, E2F5, LSMEM1, SP2, WNT16, MTA2, SLC1A7, U2SURP, PRR32, CD93,
POLR3B, MROH7, KHDRBS1, FKBP1A, ALPL, ZDHHC7, COL23A1, TMEM245, KLHL28, CPNE8, ADAP2, LOC100652824, TTC21A, ID4, AFP, COL4A4, NLRP12, PTN, PNP, OR51I1, SYS1, SERPINE2, DAPP1, STEAP1, RNASEL,
RDH5, IDH2, MCCC2, NAAA, GHR, MAP3K1, IDO2, TPX2, STXBP2, ARFIP1, ZFYVE21, CD9, MOXD1, GABRG3, DOCK10, SLC1A2, EML3, PTER, INTS14, UGGT2, PLEKHG2, DLG3, GAL3ST2, WFDC8, MYO5B,
ITGA5, SURF6, CNNM2, RIPOR2, TM4SF1, FZD4, CFAP44, KLF14, ARHGAP25, C20orf96, ACACB, EGFR, STAT5A, DRC7, CXCL12, ANO2, CHST10, ACTN2, COL9A3, CFH, NTRK2, LONP1, GPR6, OCA2, MAK,
SPDL1, TPST1, IAH1, VSIG10, PTPDC1, RAB8B, DNAH12, PIDD1, GNAI1, RNASET2, ADCY5, COL15A1, CD7, NALCN, SLC35F1, WFDC2, CHKA, MSH5, KDM4D, SULF2, ST6GALNAC2, CXCL6, MORC1, REV3L, CTSC,
ARHGAP42, HEXB, BMP2K, DMAC1, PCOLCE2, ACTN1, LGALS3BP, ZWILCH, POLR1G, C10orf90, PCDHGB7, TXNDC16, LZTS1, SPATA13, FXN, APOLD1, IVNS1ABP, IL17RE, TMTC1, LRATD1, TMTC2, SOWAHA, EPCIP, COX16, DGKB,
SLC30A5, EMCN, UBTF, PGM5, SOX4, ECI1, KIF9, HSBP1, DOCK4, MAP6D1, F5, HNRNPAB, BPGM, AQP1, CASD1, PITPNM3, TENT2, SPESP1, CFAP43, ATR, XPR1, DRC3, DCLRE1C, CAPSL, C16orf90,
MMP28, MTMR9, ABCA4, CYLD, CEP89, GGH, HTR1B, DDX60, ZC3H12D, SPNS2, FABP12, LRRC36, CEP68, CTNS, CEP63, PPP1R3G, ZBTB20, SLC32A1, PHF5A, DYNLRB2, F13A1, RPTN, KAT6A, PDLIM7, ATP2B4,
MMP14, GOT1L1, SSUH2, PRRC2C, TIAL1, CLDN1, DLL4, SSPN, ZIC5, CLDN2, CEP70, PTRHD1, CPNE5, FBXL13, SRCAP, TMEM107, P4HA1, FAM216B, TBC1D8, IL10RA, LOC100506944, LIMD1, ECRG4, PDLIM4, SP8,
CYP4A22, PHKA1, NOTCH2, DGKG, COL8A2, PIANP, NAGPA, H2BC4, IVD, TRPM3, FOLR1, UNC13C, SYT14, UNC79, PHACTR2, SOX18, MDGA2, GRIA1, SRSF7, CCDC80, ACY3, LRRK2, SGMS2, SPATA18, C6orf62,
PISD, CFAP65, SNX9, UHRF2, ANKUB1, VCAM1, LGALS9B, SAMD8, RIBC2, TOMM70, SRSF3, CYP20A1, CRYBG3, OCEL1, AGBL4, TRAIP, GRID1, CLK1, SLC16A2, NECAB2, BCL11B, SPIC, UGT1A6, PCDHGA6, CKAP2,
DNAH2, EBI3, PRC1, COL8A1, TNFRSF19, CNN3, DLG2, HORMAD1, FGFRL1, CSRNP3, MMUT, NAA30, MSRB3, SMPD3, XPC, CIMIP4, HYKK, SLC24A5, TMEM144, CALR, PSME2, MSH3, KPNA2, HLTF, C1QA,
ZIC2, WDCP, TPRKB, SNTB1, VIT, TBPL1, PEX7, HACL1, GNB4, PHC3, LACTB2, LRP6, PBXIP1, CHMP1B, RPS6KA2, KCNJ2, TUT4, KCNIP2, TCF12, CD63, MED16, SMARCD1, CPA6, TPCN2, H2BC17,
ORMDL2, CFAP100, MGMT, MAP3K19, PLA2G4F, PBLD, ASF1B, EXOSC6, SHC4, ZIK1, GPRIN3, STRN, UTP14C, SLC1A1, PDE3A, AK8, TSGA10, DALRD3, SUPT6H, FOXR2, MLF1, SLC19A1, TSPO, EIF2AK2, HIPK1,
KLHL7, GFER, EGR4, CFAP45, MAPK15, ANO1, FANCC, NPAS2, TYROBP, LAMA3, CDK4, PYROXD1, HMMR, C1orf115, NASP, MMP1, SPRR3, ITGB1, SLC22A25, NDC1, F13B, GNAT3, ACADSB, CACNA1E, PDE10A,
SRSF1, TTLL8, ZFP36, TIAM2, ODAD1, MEGF6, DBI, DCAF10, CD55, USP2, FBXO22, F11R, SOX8, TRMT61A, XPO1, STEAP4, SAT2, AP5Z1, ACAA2, ODAD4, C10orf53, CD79A, OSM, NIBAN2, TMEM72,
DLGAP5, SPN, TNFSF15, KLF2, KRT7, PRKAR2B, EGFL7, LAMP2, NAB1, MS4A2, ZNF91, ACE, DNAAF3, RARB, CA11, TBXT, RNASE4, RIN3, RNF145, OR5AR1, PIAS2, TEX56P, GRK1, RAI1, WDR86,
GNAL, ZNF507, RIC8B, GPR88, ATAD5, LRP5, C5orf47, PIGS, ITGAM, CLVS1, PCDH8, CFAP95, ZNF280C, FUBP1, GNA14, TERF2, INS, TRPV4, RTKN2, OR6N1, GNAI2, KDM3A, CFAP251, CHST2, GCNT3,
SMAD4, SPG21, ENKUR, RINL, TM4SF5, RGS9, TNFSF4, ZSWIM6, PRELP, SMC6, BTC, HEMK1, CDHR4, CA9, CNIH2, DNAJC3, CALML4, BFSP2, EFCC1, VAMP3, FAM229B, LRRFIP1, TNFSF13, SOX2, PDYN,
GART, SYNGAP1, LUM, ZNF780A, KCNG3, SAP130, ZMYND10, CA14, TSNAXIP1, CAMSAP2, PLCD3, SHLD1, TRIP6, OLFML1, MLLT3, ST8SIA2, RBM27, SOSTDC1, PIGV, EFS, SAXO2, TIPE1, AMPD1, POU2AF3, BICC1,
CD14, SPTBN1, LUC7L3, SERINC5, SPAG8, MOSPD2, POLDIP3, ZNF385B, TLR5, RASD2, MFGE8, RRP1B, TTR, IGFBP3, CFAP69, UBE2B, TCAF1, NETO1, SMARCA1, CENPN, ZNF605, FRMD8, MRTFB, CHUK, DACT1,
POSTN, TSN, OR8I2, SYCP2, CAB39L, NXT1, OSCP1, ALCAM, PPM1E, FGD5, CDIN1, SLC37A2, CTSS, IQCE, NMI, POLD4, MC3R, ABR, GANAB, FRMPD2, SIN3B, MOB3B, ZNF287, SLC22A17, SLC43A3,
DLX2, ADHFE1, FAM151B, SORBS3, SPEF1, DBN1, MERTK, USF1, C1QTNF5, TAF4, SOX11, ELOVL7, NEU3, RPL7, PTTG1IP, GRM7, DSP, ACAD8, AP4M1, DRC11, NSUN7, KRT18, CAP1, NT5DC1, LRRC3C,
FGF3, TPH1, CDH11, PCOLCE, HNRNPR, LATS2, STK26, MIGA1, SMIM5, TCEAL7, ACADL, SLC16A9, YIPF7, AKNA, CHST3, EVA1B, DCX, CST3, B9D1, OR4K5, VAX1, SLC37A1, PTPN5, GALNT13, TXNIP,
TSPAN15, LRRC20, SNX7, CTTNBP2NL, CRELD2, TROAP, MBD3, BOK, NMRK2, FAM110A, SBF2, MORN1, CROCC, MAD2L2, HK3, LINGO4, SLC26A11, MED13, TTC16, HDAC2, JAK1, ST8SIA3, UNC45B, MRPS11, NR1H3,
HNRNPH1, SH2D5, SLC41A1, DGKH, EEIG1, MYO3B, GLDC, MYO7A, LSM10, RBM5, ADORA2A, CPT1B, MSI1, MYO1A, BUB1B, VWA3A, ACTR3, FAM117A, SLC25A13, SLC35D2, SLC6A20, MAJIN, PPP1R2, MCTP1, RUMY1,
MYCBPAP, SRRT, NFE2L3, SLC4A2, IL18RAP, IGFBP7, CFAP141, UBE2U, ITM2C, RBP1, FFAR2, MAGT1, STAG2, VPS4B, SLC6A16, SPAG16, TBC1D21, DPEP1, STK39, SCP2D1, CACNA2D2, TNR, SEMA3B, AOPEP, INMT,
MBIP, ZSWIM9, NLRC5, DRD1, TNXB, DRC1, ZNF711, VGLL1, RASSF9, WWTR1, AHNAK, XDH, ZC3H8, TMOD1, TMEM212, SLC39A12, IL1B, CDH3, TAAR2, SH3RF2, ZCCHC24, CYYR1, MYL6B, ALDH2, CERS5,
BORCS7, PPDPF, CCDC154, ZBTB2, DLX6, SLC30A7, ANXA10, INPPL1, PHF14, SMAD6, PAX1, OC90, BAHCC1, SESN2, ADNP, C11orf87, HDGFL3, DSG2, INF2, AREL1, KDM5B, MARS2, AK9, UBE2T, OR56A3,
SGK1, PPP1CA, STYXL2, GALNT16, C8orf74, CD4, LIN52, PABPC1, DDX52, DENND6A, WFS1, YAP1, SELENOS, SLC50A1, SLC8B1, AQR, TEKT1, SYNDIG1L, XRN1, CCDC180, GFRA2, OS9, CLEC14A, SUN2, GPR83,
CIB4, ZNF521, HIPK2, BAZ2A, NAA40, SFT2D1, CFAP91, IL36B, UBALD1, NXPH2, XKR9, SREBF1, CD300LG, PPIL6, PDGFD, CDC42EP3, DNAI4, GPR132, PACRGL, LRRC8D, FXYD1, HAT1, PDPN, KLK8, APOE,
MIF4GD, HEPACAM, COL13A1, ABCG8, DPP10, NEDD9, WLS, CYB5D2, TMEM35A, PPT2, TNFSF8, GLB1L3, NPC2, CDX1, ANKFN1, FADS1, TCERG1L, LCA5L, STXBP3, DGAT2, RAB23, ZNF726, PGLS, ZC3H12A, TGFB2,
ACTG2, SERPINA9, RRAS2, FADS2, SPAST, CENPE, ETNK2, TRERF1, SIM1, LILRB4, MYO5C, RRM1, TMEM37, NEURL1, GSTO2, UQCC4, RBM34, SIL1, DESI2, POU3F4, GAD1, ALX4, TCN2, GPC3, C5,
MXRA8, MCM5, TMEM47, DTX3, CCND3, OR14J1, ALG10, CYP17A1, CSRP2, ZDBF2, PCDHGB6, C1orf50, KCNK7, GLI3, MRGPRX3, SSC4D, SERBP1, SLC38A10, OTULINL, ARHGEF9, MAEL, PPEF1, METTL1, TUBE1, MESP1,
KHSRP, MALL, SEMA5A, LRRC46, RAB40B, GADD45G, TNFAIP8, CHST1, SH3GLB2, CDCA8, ANKRD44, PHF2, MINPP1, PBK, PAG1, NONO, CHDH, LTBP1, EPN2, TP53, LRRC10B, ATF7IP, DDR2, TMED9, HIGD1B

Low expression (594):
LRMDA, FAM171A2, RIPOR3, MYSM1, PROC, ALLC, PRMT7, TMEM128, SLC38A7, EML4, ZZEF1, APBA1, ADSS1, STXBP1, ABCA5, LMAN2, MBNL3, PDZK1, BFAR, TASP1, SAMD4A, ARSA, MYO5A, ZNF354C, CSNK2B,
SCN1B, PPIP5K2, SLC38A9, SNAP91, GJA8, GFPT2, SDHAF3, SPOCK1, PCDHB16, TMEM143, CLRN1, COQ10A, ACP3, ASAH1, FSTL3, UNC119, MRPS12, MAP4K1, RUSC2, TRIR, TNK2, FNDC10, RBKS, ZNF691, TXK,
GNPDA1, ANKRD16, JMJD4, DUS1L, THBD, CCL19, ZNF346, PPM1G, IDNK, ZNF770, ALG2, LPAR4, GPR68, CHCHD6, MRPS18C, OLFM1, OR51F2, ABCF1, ERCC3, TMEM192, SVIP, GOLT1A, HMOX2, CEP250, SLC38A12,
SIGLEC9, TMEM147, SLC4A7, PDGFA, GALE, ALKBH4, PPP2R2B, NAA60, COIL, ICE2, CBY3, GAB3, SEC11C, GATAD2A, KIF1A, AP1M1, MARCHF2, KRT4, INA, MRPL13, PPP3R2, DHRS7C, MASTL, CCDC22, GNPTAB,
CPB1, MFSD6, PNPT1, CDS2, LYSMD2, CRACR2B, SRP68, GFM2, ZZZ3, SLC5A1, PELI3, LPAR3, DDIAS, SFN, UTP6, EPM2A, PCYT1B, POLR2B, TBC1D19, COX6B1, RLN3, AZIN1, AOC2, PTGDR2, INPP5E,
PEDS1, HINFP, KLC2, TXNRD3, ST3GAL3, ERBB2, SKAP1, TXNDC15, LYNX1, SYNE4, MGAT4A, DNAJC27, KCNAB3, MRPS22, ULK1, FOXI1, GJA5, TBXAS1, PIK3AP1, ANKS6, M6PR, LRRC69, DCDC2, ARHGDIG, TAS1R2,
HMGCLL1, LMX1A, RUNX1, FLT3, GNAZ, NKRF, TAX1BP1, PDK3, ZNF202, HDAC5, LRRC24, WASHC5, MAFG, CPN2, PYCR1, MRPS18B, TTC4, COMMD9, TSLIG3B, SCRG1, NFKBIE, EPB41L5, APOC4, ZFYVE9, MMAA,
ALKBH6, MRPS25, MAST1, LYPLAL1, TBX10, POLRMT, SLC35A4, TSPAN9, IRF9, EIF5A2, PAGR1, COX10, TGFBRAP1, ANKRD35, GMDS, HMBOX1, MRPL11, CDKN3, UBL4A, WASHC4, POGLUT1, STMN3, PMS2, BICD1, SLX4,
DYNC1I1, GPS2, NUDCD3, EFR3B, CD274, VMO1, APBB1, NEUROD1, C18orf54, SYT13, BBLN, GNG3, PPM1L, DCBLD2, ZNF438, WDR46, ARL4C, HMCN1, DCAF4, TXNL4B, PNPO, ARHGEF37, MRPS2, DDT, PCDHA12,
HPX, FUNDC1, CHCHD5, MTF1, SYN3, ZNF274, PIGC, IRGQ, GTPBP2, NT5C2, ATMIN, RARA, PSMD11, ARL5B, FIMP1, KCNC2, LDHD, ANKRD49, AKAP10, PIEZO2, SLBP, RMND1, NUP42, ADM, TRPC5,
TMCC3, TFEC, PALM2AKAP2, SCYL1, YPEL5, LRP3, MRPS5, SMS, CLEC4A, TRAF3IP3, CCKAR, RSRC1, PRMT9, FOXB1, TAF2, SPZ1, LYZL1, OPTN, TKFC, AMPH, ADGRA2, SLC39A9, TRMT10B, SNPH, DCTD,
SUCNR1, CRLF1, NDUFA8, CHRNA7, ANKRD34C, SNCB, COPS8, PANX3, GLYCTK, CBR1, EHD2, MELK, TEX28, RPN1, GNAT1, MCOLN1, C5orf63, ARMH4, NDUFB8, TMEM202, ABT1, FBRS, ANKIB1, TREML1, NIF3L1,
OR10S1, HAX1, NUP43, HPS4, KLHDC2, POU4F3, GSC2, LRRC49, SLC35H1, ACTL7B, KPNA3, MEDAG, MED24, RTN2, SBSN, RNF115, IRX1, SCGB1A1, CAPN1, CAMSAP1, GPR61, ZCCHC2, ENSA, DPY19L4, SPTA1,
YWHAH, CLTA, POLE3, CCR9, ZNF446, GALNT15, FHIT, USP49, MRPL51, BCL7B, BCL7C, ETV6, TSPAN13, STX1B, RTP4, TMEM87A, ANAPC2, ADAMTSL2, EPHB4, LIFR, BBS7, VASH1, INVS, PGBD1, EMC9,
TOMM40, C9orf43, ARRDC2, AP4B1, EPHB2, GAB2, FRMPD1, P4HA2, TEDC2, LIN28A, CCDC186, MARCHF3, FGFR4, DEPDC5, RBL1, RIGI, PLCH2, TRAF7, UTS2R, ICA1, TAGLN2, L2HGDH, CDK16, AARS1, ANK1,
ZNF341, SACK1H, RRP36, PLSCR3, PQBP1, SLC39A6, PAICS, KRTAP15-1, ABHD8, PTDSS2, DENND1C, ACKR1, AQP2, GALK2, PRSS46P, SC5D, ORAI1, CAMK2G, MRPL47, CCT8, SLC47A1, TSPAN17, GSTM4, SRP54, RNASEH2A,
GAL3ST4, TCF15, RNF112, PPP2R5E, GALNT11, FHL5, PYCR3, MAST2, STX8, TAS2R39, RNF185, MAPK10, P2RY6, RETN, EXOG, ACRV1, PXYLP1, CSDC2, TXNRD2, NPFFR2, EVPL, DYNLRB1, TNFRSF12A, CRACR2A, ERGIC1,
TMED4, HGSNAT, NXPH4, PGAP4, SELE, COMMD8, COG5, PPP6R2, CIZ1, KASH5, HOXB2, UBR4, PSMD4, GPR75, C3orf38, DNAJB13, PCDHA2, CDC34, PRKAR1A, RNF130, IDH3A, ACKR4, SLC12A6, RNPS1, WDR5B,
KLC1, PCDHAC1, OR10C1, SCEL, SLC25A22, DENR, KLC4, TSC22D4, CDKN2D, PRELID3B, SPATA31F1, IFNB1, FASN, NPR2, ZNF18, NCAPH2, ABLIM1, TNNI3K, MMGT1, STAP2, LHX5, SYNC, FGR, MGARP, TNPO2,
IAPP, ARHGEF1, NTN3, SMCR8, NDRG3, HNF1A, DNAJC19, SYN1, CIAO1, PPIL4, SEPTIN3, SPON2, GJD2, CS, KIRREL2, EFCAB11, MTMR3, DPH7, LRRC75B, ARRDC1, MTX1, ARID5B, PIN1, MEPE, UAP1,
NAP1L3, CCHCR1, RNF222, VDAC3, MIEF1, STK35, SUPT5H, PLCXD2, ARL16, PHB2, DTYMK, GPR162, TTBK1, SIRT5, NKIRAS1, NAA10, UNC80, GRSF1, ROR2, CBLN4, CTSE, SLC10A6, SLC30A3, CCL21, SYNCRIP,
KIF26B, DTNBP1, DPPA4, MRPL32, SLC2A3, MSRB2, CCS, TM6SF1, PEX5, C1orf116, EXTL3, ARHGAP35, ZYX, KCNIP4, CORO6, DOCK9, CCDC85A, RAP2C, CDX2, NAA15, ZNF383, SDR42E1, EPS15L1, OLFML2B, ATP5PD,
SLC26A6, YTHDF1, PSMD7, HSPB2, ALDH1L2, BBS10, FLNC, OTP, GDF2, RNPEPL1, ZNF764, CISD1, MPZ, MSH2, HOXC12, MTF2, VAMP1, NCK1, GPAA1, SLC52A2, RNF138, SIRT3, PHF24, EXOC5, ASCC2,
CMAS, SASS6, HAS1, SOX21, NTM, CUBN, SLC9A4, NDUFAF1, NAPG, GPR157, MTUS2, GYG1, CABLES2, BRSK2, YWHAB, ACACA, TMED5, TCERG1, TBAT
